Transcription factor: Atf2 (activating transcription factor 2) (part 3 of 3)
Species: Mus musculus
Database: TFLink, small- and large-scale evidence

Targets, continued:
Rab5c, Rab6a, Rab7, Rab7b, Rab8a, Rab8b, Rab9, Rabac1, Rabgef1, Rabggta, Rabggtb, Rabif, Rabl2, Rabl3, Rabl6, Rac1, Rac2, Rad1, Rad17, Rad18, Rad21, Rad23a, Rad23b, Rad50, Rad51,
Rad52, Rad54b, Rad54l2, Rad9b, Radil, Rae1, Raf1, Ralb, Ralbp1, Ralgapa1, Ralgapa2, Ralgapb, Ralgds, Raly, Ramac, Ramp2, Ran, Ranbp10, Ranbp2, Ranbp6, Ranbp9, Rangap1, Rangrf, Rap1b, Rap1gap,
Rap1gap2, Rap1gds1, Rap2a, Rapgef1, Rapgef2, Rapgef3, Rapgef4, Rapgef6, Rara, Rarg, Rarres2, Rars1, Rasa1, Rasa2, Rasa3, Rasa4, Rasal2, Rasd1, Rasgrp2, Rasgrp3, Rassf1, Rassf2, Rassf5, Raver1, Rb1,
Rbak, Rbbp5, Rbbp6, Rbbp8, Rbck1, Rbfox2, Rbis, Rbks, Rbl1, Rbl2, Rbm14, Rbm15, Rbm18, Rbm19, Rbm22, Rbm25, Rbm27, Rbm3, Rbm33, Rbm34, Rbm39, Rbm4, Rbm41, Rbm42, Rbm45,
Rbm47, Rbm48, Rbm4b, Rbm5, Rbm7, Rbms1, Rbms2, Rbmx, Rbmxl1, Rbpj, Rbsn, Rbx1, Rc3h1, Rc3h2, Rcan1, Rcan2, Rcbtb1, Rcbtb2, Rcc1, Rcc1l, Rcc2, Rccd1, Rce1, Rchy1, Rcn3,
Rdh10, Rdh13, Rdh5, Rdm1, Rdx, Rec114, Recql, Recql4, Recql5, Reep5, Reg3d, Rela, Relb, Relch, Reln, Repin1, Resp18, Retreg2, Retreg3, Retsat, Rev1, Rev3l, Rex1bd, Rexo1, Rexo2,
Rexo4, Rfc2, Rfc3, Rfc4, Rfk, Rft1, Rfx1, Rfx2, Rfx3, Rfx6, Rfx7, Rfxank, Rfxap, Rgl1, Rgma, Rgs10, Rgs11, Rgs12, Rgs19, Rgs2, Rgs3, Rhbdd1, Rhbdd3, Rhbdl3, Rhbg,
Rheb, Rhebl1, Rhoa, Rhob, Rhobtb1, Rhobtb2, Rhobtb3, Rhof, Rhoj, Rhoq, Rhot1, Rhot2, Rhpn1, Ribc1, Ric8a, Ric8b, Rida, Rif1, Rilpl1, Rilpl2, Rimklb, Rin1, Rin2, Rint1, Riok2,
Riok3, Riox2, Ripor3, Rita1, Rlf, Rlim, Rmc1, Rmdn1, Rmdn3, Rmi1, Rmnd1, Rmnd5a, Rnase10, Rnase2b, Rnase4, Rnaseh1, Rnaseh2a, Rnaseh2c, Rnasel, Rnd2, Rnd3, Rnf10, Rnf11, Rnf111, Rnf115,
Rnf121, Rnf122, Rnf123, Rnf126, Rnf13, Rnf135, Rnf141, Rnf145, Rnf149, Rnf150, Rnf157, Rnf166, Rnf168, Rnf170, Rnf185, Rnf187, Rnf19a, Rnf2, Rnf20, Rnf207, Rnf216, Rnf220, Rnf24, Rnf31, Rnf32,
Rnf34, Rnf38, Rnf4, Rnf40, Rnf41, Rnf44, Rnf7, Rnf8, Rnft1, Rnft2, Rnh1, Rnmt, Rnpc3, Rnpepl1, Rnps1, Ro60, Robo3, Rock2, Rom1, Ror2, Rora, Rorb, Rorc, Rpa3, Rpap1,
Rpap2, Rpgr, Rpgrip1, Rpgrip1l, Rph3a, Rpia, Rpl10, Rpl11, Rpl12, Rpl13, Rpl13a, Rpl15, Rpl17, Rpl18, Rpl18a, Rpl19, Rpl21, Rpl22, Rpl22l1, Rpl23, Rpl23a, Rpl24, Rpl26, Rpl27, Rpl27a,
Rpl28, Rpl29, Rpl3, Rpl30, Rpl31, Rpl34, Rpl36, Rpl36a, Rpl37, Rpl37a, Rpl38, Rpl39, Rpl4, Rpl41, Rpl5, Rpl6, Rpl7, Rpl7l1, Rpl9, Rplp0, Rplp2, Rpn2, Rpp14, Rpp25l, Rpp38,
Rprd1a, Rprd1b, Rps11, Rps12, Rps13, Rps14, Rps15a, Rps16, Rps17, Rps19, Rps19bp1, Rps21, Rps23, Rps25, Rps26, Rps27, Rps27a, Rps29, Rps3, Rps5, Rps6, Rps6ka1, Rps6ka2, Rps6ka5, Rps6kb1,
Rps7, Rps9, Rpsa, Rptor, Rpusd1, Rpusd2, Rpusd3, Rraga, Rragc, Rras, Rras2, Rrbp1, Rreb1, Rrm1, Rrm2b, Rrn3, Rrp1, Rrp12, Rrp15, Rrp1b, Rrp8, Rrp9, Rrs1, Rsad1, Rsbn1l,
Rsf1, Rsl1d1, Rsl24d1, Rspry1, Rsrc1, Rsrc2, Rsrp1, Rtcb, Rtel1, Rtf2, Rtl8b, Rtn1, Rtn3, Rtn4, Rtraf, Rubcn, Rubcnl, Rufy4, Rundc1, Rundc3a, Runx2, Rusc1, Rusc2, Ruvbl1, Rwdd1,
Rxfp2, S100a1, S100a10, S100a13, S100a16, S100a6, S100a8, S100b, S1pr2, Saal1, Sack1a, Sack1d, Sack1e, Sacm1l, Safb, Safb2, Sag, Samd1, Samd13, Samd14, Samd15, Samd4, Samd9l, Samhd1, Samm50,
Sap25, Sap30, Sap30bp, Sar1a, Sar1b, Saraf, Sardh, Sars1, Sars2, Sass6, Sat1, Satb2, Sav1, Saxo2, Saxo6, Saysd1, Sbds, Sbf1, Sbf2, Sbno1, Sbsn, Scaf1, Scaf11, Scaf4, Scaf8,
Scai, Scamp1, Scamp3, Scara5, Scarb1, Scarb2, Scarf1, Scd1, Scfd1, Scfd2, Scg2, Scgb1a1, Scgb1c1, Scgn, Sclt1, Scmh1, Scml4, Scn1b, Scn2a, Scn8a, Scnm1, Sco1, Scp2, Scrib, Scrn1,
Scrn2, Scrn3, Scyl1, Scyl2, Sdad1, Sdc2, Sdc4, Sdcbp, Sde2, Sdf2, Sdf4, Sdha, Sdhaf2, Sdhaf3, Sdhc, Sdhd, Sdr9c7, Sds, Sec11a, Sec11c, Sec13, Sec14l1, Sec16a, Sec16b, Sec22a,
Sec22b, Sec22c, Sec23a, Sec23b, Sec23ip, Sec24a, Sec24b, Sec24c, Sec24d, Sec31a, Sec61a1, Sec61b, Sec61bl, Sec61g, Sec63, Secisbp2, Sectm1b, Sel1l, Selenof, Selenoh, Selenoi, Selenok, Selenoo, Selenow, Sem1,
Sema3b, Sema4a, Sema4c, Sema5a, Sema5b, Senp1, Senp2, Senp8, Septin11, Septin2, Septin3, Septin7, Septin8, Septin9, Serac1, Serbp1, Serf2, Serhl, Serinc3, Serpina3a, Serpina3c, Serpina3f, Serpina3g, Serpina3n, Serpinb5,
Serpinb9, Serpinc1, Serpine3, Serpinf1, Serpinh1, Serpini1, Sertad1, Sertad2, Sertad3, Sertad4, Sesn2, Sesn3, Set, Setd1a, Setd2, Setd3, Setd5, Setmar, Setx, Sf1, Sf3a1, Sf3a2, Sf3a3, Sf3b1, Sf3b2,
Sf3b3, Sf3b6, Sfi1, Sfpq, Sfr1, Sfrp2, Sfswap, Sft2d1, Sfxn2, Sfxn5, Sgcd, Sgce, Sgf29, Sgip1, Sgk1, Sgk3, Sgms1, Sgms2, Sgo1, Sgsh, Sgsm3, Sgta, Sgtb, Sh2b2, Sh2d6,
Sh3bgrl, Sh3bgrl2, Sh3bp2, Sh3bp4, Sh3bp5, Sh3bp5l, Sh3d19, Sh3gl1, Sh3gl3, Sh3glb1, Sh3kbp1, Sh3pxd2b, Sh3tc1, Shank2, Sharpin, Shb, Shc1, Shc4, Shcbp1, Shf, Shisa5, Shisa7, Shisal1, Shld1, Shld2,
Shmt1, Shmt2, Shoc2, Shox2, Shq1, Shroom3, Siah1a, Siah1b, Sidt2, Siglec5, Sigmar1, Sik1, Sik3, Sike1, Sil1, Sin3a, Sin3b, Sinhcaf, Sipa1l1, Sipa1l3, Siral2, Sirpa, Sirt2, Sirt4, Sirt6,
Sit1, Siva1, Six4, Six5, Skic3, Skic8, Skp1, Skp2, Slain2, Slbp, Slc10a2, Slc10a3, Slc10a6, Slc10a7, Slc12a6, Slc12a9, Slc13a4, Slc14a2, Slc15a3, Slc15a4, Slc16a1, Slc16a14, Slc16a3, Slc16a6, Slc16a9,
Slc17a4, Slc17a7, Slc17a9, Slc19a2, Slc1a2, Slc1a3, Slc1a4, Slc1a5, Slc1a7, Slc20a1, Slc22a16, Slc22a21, Slc22a4, Slc23a2, Slc25a12, Slc25a15, Slc25a16, Slc25a17, Slc25a19, Slc25a21, Slc25a25, Slc25a26, Slc25a28, Slc25a29, Slc25a3,
Slc25a32, Slc25a35, Slc25a36, Slc25a38, Slc25a39, Slc25a4, Slc25a42, Slc25a44, Slc25a45, Slc25a5, Slc25a51, Slc25a53, Slc26a2, Slc26a4, Slc26a6, Slc28a2b, Slc29a1, Slc2a10, Slc2a3, Slc2a9, Slc30a10, Slc30a5, Slc31a1, Slc33a1, Slc33a2,
Slc35a1, Slc35a3, Slc35a4, Slc35a5, Slc35b1, Slc35b2, Slc35b4, Slc35d1, Slc35d2, Slc35e1, Slc35e2, Slc35e3, Slc35f5, Slc35h1, Slc36a1, Slc37a2, Slc37a3, Slc38a10, Slc38a12, Slc38a2, Slc38a6, Slc38a7, Slc38a9, Slc39a1, Slc39a10,
Slc39a11, Slc39a13, Slc39a14, Slc39a3, Slc39a6, Slc41a2, Slc41a3, Slc43a2, Slc45a3, Slc45a4, Slc48a1, Slc4a11, Slc4a1ap, Slc4a2, Slc4a4, Slc4a5, Slc50a1, Slc52a2, Slc5a6, Slc60a2a, Slc61a1, Slc66a1, Slc66a2, Slc67a2, Slc68a1,
Slc68a2, Slc6a13, Slc6a2, Slc6a20b, Slc6a6, Slc71a2, Slc75a1, Slc7a1, Slc7a11, Slc7a15, Slc7a4, Slc7a6os, Slc7a7, Slc9a1, Slc9a2, Slc9a8, Slc9a9, Slc9b1, Slc9d1, Slco1c1, Slco2b1, Slco4a1, Slf1, Slirp, Slmap,
Slpi, Slx1b, Slx4, Slx4ip, Slx9, Smad1, Smad2, Smad3, Smad4, Smad5, Smad6, Smad7, Smap2, Smarcad1, Smarcal1, Smarcb1, Smarcc1, Smarcc2, Smarcd1, Smarcd2, Smarcd3, Smc1a, Smc3, Smchd1, Smdt1,
Smg1, Smg5, Smg6, Smg7, Smg9, Smim10l1, Smim11, Smim12, Smim13, Smim14, Smim15, Smim3, Smim30, Smim41, Smim45, Smim7, Smndc1, Smox, Smpd2, Smpd3, Smpd4, Smurf1, Smyd4, Smyd5, Snai2,
Snai3, Snapc1, Snapc3, Snapc5, Snapin, Sncg, Snd1, Snf8, Snhg16, Snrnp200, Snrnp25, Snrnp27, Snrnp40, Snrnp70, Snrpa, Snrpa1, Snrpb2, Snrpd3, Snrpe, Snrpf, Snrpg, Snta1, Sntb2, Snu13, Snupn,
Snw1, Snx1, Snx10, Snx12, Snx14, Snx15, Snx16, Snx17, Snx18, Snx19, Snx21, Snx24, Snx27, Snx29, Snx3, Snx33, Snx5, Snx8, Soat1, Soat2, Socs1, Socs2, Socs5, Socs7, Sod1,
Sod2, Son, Sorbs2, Sorcs2, Sos2, Sox11, Sox4, Sox9, Sp1, Sp2, Sp3, Sp4, Sp7, Spaca6, Spaca7, Spaca7b, Spaca9, Spag4, Spag5, Spag9, Sparcl1, Spart, Spast, Spata1, Spata17,
Spata24, Spata31d1a, Spata31e2, Spata6l, Spats2, Spc25, Spcs1, Spcs2, Spdl1, Spdye4b, Specc1, Specc1l, Speg, Spg11, Spg7, Sphk2, Spice1, Spink10, Spink13, Spint1, Spint3, Spmip7, Spns1, Spon2, Spop,
Sppl3, Spr, Spred1, Spred2, Spring1, Sprr1a, Sprr2h, Sprtn, Spry1, Spry2, Spry4, Spsb2, Spsb3, Spsb4, Sptan1, Sptbn4, Sptssa, Spty2d1, Spx, Sqor, Sqstm1, Sra1, Srbd1, Src, Srcap,
Srd5a1, Srd5a3, Srebf2, Srek1ip1, Srf, Srfbp1, Srgap2, Srgap3, Srl, Srp19, Srp68, Srp72, Srpk2, Srpra, Srprb, Srpx2, Srrd, Srrm1, Srrm2, Srrm3, Srrm4, Srrt, Srsf10, Srsf11, Srsf2,
Srsf5, Srsf7, Srsf9, Srxn1, Ss18l2, Ssb, Ssbp1, Ssbp2, Ssbp3, Ssc4d, Ssh2, Ssmem1, Ssna1, Ssr1, Ssr2, Ssr3, Ssr4, Ssrp1, Sst, Ssu72, St13, St3gal2, St3gal3, St3gal5, St3gal6,
St6gal1, St6galnac2, St6galnac3, St6galnac6, St7, St7l, St8sia3, Stab1, Stab2, Stag1, Stag2, Stam, Stambp, Stambpl1, Star, Stard13, Stard3nl, Stard4, Stard5, Stard6, Stard7, Stard9, Stat3, Stat5a, Stat6,
Stau1, Steap4, Sting1, Stip1, Stk11, Stk11ip, Stk16, Stk24, Stk25, Stk32c, Stk35, Stk38l, Stk39, Stk4, Stk40, Stmn4, Stn1, Stoml1, Stoml2, Ston1, Strada, Stradb, Strap, Strip1, Strip2,
Strn3, Strn4, Stt3a, Stub1, Stx16, Stx18, Stx2, Stx4a, Stx5a, Stxbp3, Stxbp4, Stxbp5, Styk1, Styxl1, Sub1, Sucla2, Suclg1, Suco, Sufu, Sugct, Sugp1, Sugp2, Sugt1, Sulf2, Sult2b1,
Sult5a1, Sumf1, Sumf2, Sumo1, Sun1, Sun2, Supt3, Supt5, Supt6, Supt7l, Supv3l1, Surf1, Surf2, Surf6, Susd3, Susd6, Suv39h1, Suv39h2, Suz12, Sval3, Svil, Svop, Swi5, Swsap1, Swt1,
Syde2, Syf2, Syk, Sympk, Syn1, Syne2, Synj1, Synj2, Synj2bp, Synpo, Synpo2, Sypl1, Sys1, Syt12, Syt8, Sytl2, Sytl3, Syvn1, Szrd1, Szt2, Tab3, Tac1, Tacc2, Tacc3, Taco1,
Tada1, Tada3, Taf1, Taf12, Taf13, Taf15, Taf1a, Taf1b, Taf1c, Taf3, Taf4, Taf4b, Taf5, Taf5l, Taf6, Taf6l, Taf7, Taf8, Taf9, Tafa1, Tagln, Tagln2, Taldo1, Tamm41, Tanc1,
Tanc2, Tank, Taok1, Taok3, Tarbp2, Tars1, Tars2, Tars3, Tas1r1, Tas2r41, Tasor2, Tasp1, Tatdn2, Tatdn3, Tax1bp1, Taz, Tbc1d1, Tbc1d10b, Tbc1d12, Tbc1d13, Tbc1d14, Tbc1d15, Tbc1d16, Tbc1d17, Tbc1d19,
Tbc1d22a, Tbc1d23, Tbc1d25, Tbc1d31, Tbc1d32, Tbc1d7, Tbc1d8, Tbc1d8b, Tbc1d9b, Tbcb, Tbcc, Tbccd1, Tbcd, Tbcel, Tbck, Tbkbp1, Tbl1xr1, Tbl2, Tbl3, Tbp, Tbrg1, Tbrg4, Tbx15, Tbx18, Tbx3,
Tcaf1, Tcea1, Tcea2, Tceal8, Tceal9, Tcerg1, Tcf12, Tcf25, Tcf3, Tcf4, Tcf7l2, Tchp, Tcim, Tcirg1, Tcl1b2, Tcof1, Tcp1, Tcp11l2, Tcta, Tcte2, Tctn1, Tctn3, Tdg, Tdrkh, Tdrp,
Tec, Tecpr1, Tecpr2, Tedc2, Tef, Tefm, Telo2, Ten1, Tenm4, Tent2, Tent4a, Tent4b, Tent5a, Tent5d, Tepsin, Terf2, Terf2ip, Tes, Tet1, Tex12, Tex2, Tex261, Tex38, Tex9, Tfb1m,
Tfb2m, Tfcp2, Tfeb, Tfec, Tfg, Tfip11, Tfpi, Tfpt, Tfrc, Tg, Tgfb3, Tgfbr2, Tgfbrap1, Tgif1, Tgif2, Tgm2, Tgoln1, Tgs1, Thada, Thap11, Thap12, Thap2, Thbd, Thbs1, Thbs2,
Thbs3, Thbs4, Them4, Thg1l, Thnsl2, Thoc1, Thoc2l, Thoc6, Thop1, Thra, Thrap3, Thsd4, Thsd7a, Thsd7b, Thtpa, Thumpd1, Thumpd3, Thyn1, Tia1, Tial1, Tiam1, Ticam1, Tigd2, Timcc, Timd2,
Timm10, Timm10b, Timm13, Timm21, Timm22, Timm44, Timm50, Timm8a2, Timm8b, Timm9, Timmdc1, Timp1, Timp3, Tinf2, Tiprl, Tjap1, Tk1, Tlcd1, Tlcd2, Tlcd3a, Tlcd3b, Tle1, Tle2, Tle3, Tle4,
Tll1, Tll2, Tln1, Tln2, Tlnrd1, Tlr2, Tlr4, Tm2d2, Tm6sf1, Tm6sf2, Tm7sf2, Tm9sf1, Tm9sf3, Tm9sf4, Tma16, Tmbim1, Tmbim4, Tmbim6, Tmc1, Tmc6, Tmc7, Tmcc1, Tmcc3, Tmco1, Tmco4,
Tmco6, Tmed2, Tmed5, Tmed7, Tmeff1, Tmem101, Tmem106b, Tmem106c, Tmem107, Tmem109, Tmem114, Tmem115, Tmem116, Tmem119, Tmem120a, Tmem120b, Tmem123, Tmem126a, Tmem127, Tmem128, Tmem129, Tmem135, Tmem138, Tmem140, Tmem147,
Tmem14c, Tmem151a, Tmem156, Tmem160, Tmem161a, Tmem161b, Tmem163, Tmem164, Tmem165, Tmem167, Tmem167b, Tmem168, Tmem170, Tmem170b, Tmem175, Tmem176a, Tmem176b, Tmem179b, Tmem183a, Tmem184c, Tmem185b, Tmem186, Tmem191, Tmem198, Tmem198b,
Tmem200c, Tmem203, Tmem205, Tmem208, Tmem216, Tmem218, Tmem219, Tmem222, Tmem223, Tmem230, Tmem231, Tmem240, Tmem242, Tmem248, Tmem253, Tmem256, Tmem258, Tmem259, Tmem26, Tmem263, Tmem270, Tmem33, Tmem37, Tmem38a, Tmem39a,
Tmem40, Tmem41b, Tmem42, Tmem43, Tmem50a, Tmem52b, Tmem60, Tmem62, Tmem63a, Tmem65, Tmem67, Tmem69, Tmem70, Tmem79, Tmem87a, Tmem87b, Tmem9, Tmem91, Tmie, Tmigd1, Tmprss11a, Tmsb4x, Tmt1a, Tmtc2, Tmtc3,
Tmub2, Tmx3, Tmx4, Tnc, Tnf, Tnfaip1, Tnfaip2, Tnfaip3, Tnfaip6, Tnfaip8, Tnfrsf11a, Tnfrsf12a, Tnfrsf18, Tnfrsf1a, Tnfrsf21, Tnfrsf23, Tnfsf13, Tnfsf4, Tnfsf8, Tnfsf9, Tnip2, Tnk2, Tnks, Tnks2, Tnn,
Tnni1, Tnni3k, Tnnt3, Tnpo1, Tnpo2, Tnpo3, Tnrc18, Tnrc6a, Tnrc6b, Tnrc6c, Tns1, Tns3, Tob2, Toe1, Togaram1, Togaram2, Tollip, Tom1l1, Tom1l2, Tomm20, Tomm22, Tomm34, Tomm40, Tomm40l, Tomm5,
Tomm6, Tomm7, Top1, Top1mt, Top2b, Top3b, Top6bl, Topbp1, Topors, Tor1a, Tor1aip1, Tor1aip2, Tor2a, Tor3a, Tox4, Tpbg, Tpcn1, Tpcn2, Tpd52l2, Tpi1, Tpk1, Tpm1, Tpm2, Tpm3, Tpm4,
Tpp1, Tpp2, Tppp3, Tpr, Tpra1, Tprkb, Tpsb2, Tpst2, Tpt1, Tpx2, Tra2a, Tra2b, Trabd, Trabd2b, Traf1, Traf2, Traf3ip2, Traf3ip3, Traf6, Traf7, Trafd1, Traip, Trak1, Trak2, Tram2,
Trap1, Trappc1, Trappc10, Trappc12, Trappc13, Trappc14, Trappc2b, Trappc2l, Trappc3, Trappc4, Trappc8, Trappc9, Trarg1, Trbj2-1, Trbj2-2, Trbj2-3, Trbj2-4, Trbj2-5, Trbj2-7, Trdmt1, Trem2, Trex1, Triap1, Trib1, Trib3,
Tril, Trim13, Trim16, Trim17, Trim2, Trim21, Trim23, Trim24, Trim28, Trim3, Trim30a, Trim32, Trim34a, Trim35, Trim44, Trim46, Trim47, Trim6, Trim68, Trim75, Trim8, Trio, Trip10, Trip12, Trip4,
Trip6, Trir, Trit1, Trmt1, Trmt10a, Trmt10c, Trmt112, Trmt13, Trmt1l, Trmt44, Trmt5, Trmt6, Trmt61a, Trmu, Trnt1, Troap, Trp53, Trp53bp1, Trp53i11, Trp53inp2, Trp53rka, Trp53rkb, Trp73, Trpc4ap, Trpm7,
Trpm8, Trps1, Trpt1, Trpv5, Trrap, Trub1, Trub2, Tsacc, Tsc1, Tsc2, Tsc22d1, Tsc22d2, Tsc22d4, Tsen2, Tsen34, Tsfm, Tsga10, Tshr, Tshz1, Tsku, Tsnaxip1, Tspan12, Tspan17, Tspan31, Tspan6,
Tspan9, Tspo, Tspyl1, Tspyl2, Tspyl4, Tsr2, Tssc4, Tssk6, Tst, Tstd2, Tstd3, Ttbk2, Ttc1, Ttc14, Ttc16, Ttc19, Ttc21a, Ttc21b, Ttc23, Ttc23l, Ttc27, Ttc32, Ttc33, Ttc39a, Ttc39d,
Ttc41, Ttc5, Ttc7, Ttc8, Ttc9c, Tti1, Tti2, Ttk, Ttl, Ttll10, Ttll11, Ttll13, Ttll4, Ttll5, Ttpal, Ttyh1, Ttyh2, Ttyh3, Tuba1a, Tuba1b, Tuba1c, Tuba8, Tubb1, Tubb4b, Tubd1,
Tube1, Tubg1, Tubgcp3, Tubgcp5, Tubgcp6, Tufm, Tulp3, Tulp4, Tut1, Tvp23a, Tvp23b, Twf1, Twf2, Twnk, Txlng, Txn1, Txn2, Txndc11, Txndc12, Txndc15, Txndc16, Txndc17, Txndc5, Txndc9, Txnip,
Txnl1, Txnl4b, Tymp, Tyms, Tyro3, Tysnd1, Tyw1, Tyw2, Tyw3, Tyw5, U2af1, U2af1l4, U2af2, U2surp, Uaca, Uap1, Uba1, Uba2, Uba3, Uba52, Uba6, Uba7, Ubac1, Ubac2, Ubald1,
Ubald2, Ubap1, Ubap2, Ubap2l, Ubb, Ubc, Ube2b, Ube2c, Ube2d2a, Ube2d3, Ube2e3, Ube2f, Ube2h, Ube2i, Ube2j2, Ube2l3, Ube2l6, Ube2q1, Ube2s, Ube2t, Ube2v1, Ube2v2, Ube2w, Ube3b, Ube3c,
Ube4a, Ubl4a, Ubl5, Ubl7, Ublcp1, Ubn1, Ubn2, Ubox5, Ubp1, Ubqln1, Ubqln4, Ubqlnl, Ubr1, Ubr2, Ubr3, Ubr4, Ubtd1, Ubxn1, Ubxn4, Ubxn6, Ubxn8, Uchl3, Uchl5, Uckl1, Ucp1,
Ucp2, Ufc1, Ufl1, Ufm1, Ufsp1, Ufsp2, Ugdh, Uggt1, Uggt2, Ugp2, Ugt1a1, Ugt1a6a, Ugt1a6b, Uhrf2, Ulk2, Ulk4, Umad1, Umodl1, Umps, Unc13a, Unc13b, Unc45a, Unc50, Unc5a, Unk,
Uox, Upf2, Upf3a, Upk2, Upk3b, Upk3bl, Uprt, Uqcc1, Uqcc2, Uqcc3, Uqcc4, Uqcr11, Uqcrc1, Uqcrfs1, Uqcrh, Uqcrq, Urb1, Urb2, Urod, Uros, Use1, Ush1g, Uso1, Usp1, Usp12,
Usp16, Usp19, Usp2, Usp20, Usp21, Usp22, Usp27x, Usp29, Usp30, Usp32, Usp33, Usp36, Usp37, Usp38, Usp43, Usp44, Usp45, Usp47, Usp48, Usp5, Usp53, Usp54, Usp6nl, Usp8, Usp9x,
Uspl1, Utp11, Utp14a, Utp15, Utp18, Utp23, Utp25, Utp3, Uvrag, Uvssa, Uxs1, Uxt, Vamp1, Vamp4, Vangl1, Vapa, Vash2, Vasn, Vasp, Vcam1, Vcan, Vcf1, Vcf2, Vcl, Vcpip1,
Vdac1, Vdac2, Vdr, Vegfa, Vegfb, Vegfd, Vezt, Vgf, Vgll3, Vgll4, Vil1, Vill, Vim, Vipas39, Virma, Vkorc1, Vma22, Vmac, Vmn1r4, Vmn1r42, Vmn2r82, Vmp1, Vnn3, Vpreb1a, Vps11,
Vps13a, Vps13d, Vps16, Vps18, Vps25, Vps26a, Vps28, Vps29, Vps33a, Vps33b, Vps35l, Vps37a, Vps37b, Vps39, Vps41, Vps45, Vps4b, Vps50, Vps51, Vps53, Vps72, Vrk1, Vrk2, Vrk3, Vsig10,
Vsig8, Vsir, Vta1, Vti1a, Vti1b, Vwa1, Vwf, Wac, Wapl, Wars1, Wars2, Was, Wasf1, Wasf2, Washc1, Washc2, Washc3, Washc4, Washc5, Wbp1, Wbp11, Wbp2, Wbp4, Wdcp, Wdfy1,
Wdfy2, Wdfy4, Wdr1, Wdr11, Wdr12, Wdr13, Wdr19, Wdr24, Wdr25, Wdr26, Wdr3, Wdr33, Wdr35, Wdr36, Wdr37, Wdr38, Wdr4, Wdr45, Wdr45b, Wdr48, Wdr5, Wdr53, Wdr54, Wdr55, Wdr59,
Wdr5b, Wdr62, Wdr7, Wdr70, Wdr73, Wdr74, Wdr75, Wdr76, Wdr77, Wdr82, Wdr83, Wdr89, Wdr90, Wdtc1, Wee1, Wfdc12, Wfdc13, Wfdc16, Wfdc21, Wfdc3, Whrn, Wipf3, Wipi1, Wipi2, Wiz,
Wnk1, Wnt1, Wnt10a, Wnt5a, Wnt5b, Wnt7a, Wnt9b, Wrap53, Wrnip1, Wsb1, Wsb2, Wscd2, Wtap, Wtip, Wwc2, Wwox, Wwp1, Wwtr1, Xab2, Xaf1, Xbp1, Xdh, Xiap, Xkr6, Xndc1,
Xntrpc, Xpc, Xpnpep1, Xpnpep3, Xpo1, Xpo6, Xrcc1, Xrcc4, Xrcc5, Xrcc6, Xrn1, Xrn2, Xrra1, Xylt2, Yap1, Yars2, Ybx1, Yeats2, Yeats4, Yes1, Yif1a, Yif1b, Yipf1, Yipf2, Yipf3,
Yipf4, Yipf5, Yipf6, Yjefn3, Yju2, Yju2b, Ykt6, Ylpm1, Yme1l1, Yod1, Ypel3, Ypel4, Ypel5, Ythdc1, Ythdf3, Ywhag, Ywhah, Ywhaq, Ywhaz, Yy1, Yy2, Zbed6, Zbp1, Zbtb10, Zbtb11,
Zbtb16, Zbtb17, Zbtb18, Zbtb20, Zbtb21, Zbtb37, Zbtb38, Zbtb4, Zbtb40, Zbtb43, Zbtb44, Zbtb45, Zbtb48, Zbtb49, Zbtb5, Zbtb6, Zbtb7a, Zbtb7b, Zbtb7c, Zc3h10, Zc3h11a, Zc3h12a, Zc3h12c, Zc3h13, Zc3h18,
Zc3h3, Zc3h6, Zc3h7a, Zc3h8, Zc3hav1, Zc3hc1, Zcchc14, Zcchc17, Zcchc2, Zcchc24, Zcchc4, Zcchc7, Zcchc8, Zcchc9, Zcrb1, Zcwpw1, Zdhhc12, Zdhhc16, Zdhhc17, Zdhhc24, Zdhhc3, Zdhhc4, Zdhhc5, Zdhhc6, Zdhhc7,
Zdhhc9, Zeb1, Zeb2, Zer1, Zfand1, Zfand2a, Zfand2b, Zfand3, Zfand5, Zfas1, Zfat, Zfc3h1, Zfhx4, Zfp1, Zfp109, Zfp11, Zfp113, Zfp114, Zfp119a, Zfp119b, Zfp12, Zfp120, Zfp128, Zfp13, Zfp142,
Zfp146, Zfp148, Zfp160, Zfp169, Zfp182, Zfp184, Zfp189, Zfp2, Zfp202, Zfp212, Zfp219, Zfp229, Zfp235, Zfp236, Zfp239, Zfp26, Zfp260, Zfp263, Zfp266, Zfp27, Zfp273, Zfp282, Zfp300, Zfp316, Zfp318,
Zfp322a, Zfp324, Zfp326, Zfp335, Zfp341, Zfp35, Zfp354a, Zfp354c, Zfp365, Zfp367, Zfp36l1, Zfp36l2, Zfp384, Zfp386, Zfp397, Zfp398, Zfp40, Zfp407, Zfp408, Zfp41, Zfp410, Zfp414, Zfp420, Zfp426, Zfp438,
Zfp444, Zfp446, Zfp449, Zfp451, Zfp454, Zfp455, Zfp456, Zfp457, Zfp458, Zfp46, Zfp472, Zfp473, Zfp493, Zfp51, Zfp512, Zfp513, Zfp521, Zfp524, Zfp532, Zfp551, Zfp558, Zfp560, Zfp563, Zfp566, Zfp574,
Zfp58, Zfp592, Zfp593, Zfp595, Zfp598, Zfp60, Zfp605, Zfp607b, Zfp609, Zfp61, Zfp617, Zfp62, Zfp622, Zfp623, Zfp629, Zfp637, Zfp638, Zfp639, Zfp64, Zfp644, Zfp646, Zfp65, Zfp654, Zfp655, Zfp658,
Zfp661, Zfp663, Zfp664, Zfp667, Zfp668, Zfp672, Zfp677, Zfp68, Zfp683, Zfp687, Zfp688, Zfp692, Zfp696, Zfp697, Zfp706, Zfp708, Zfp710, Zfp712, Zfp719, Zfp729a, Zfp729b, Zfp738, Zfp74, Zfp740, Zfp747,
Zfp748, Zfp759, Zfp760, Zfp764, Zfp764l1, Zfp768, Zfp770, Zfp786, Zfp788, Zfp790, Zfp799, Zfp800, Zfp804a, Zfp809, Zfp81, Zfp825, Zfp827, Zfp830, Zfp846, Zfp868, Zfp87, Zfp871, Zfp874a, Zfp874b, Zfp882,
Zfp9, Zfp90, Zfp91, Zfp932, Zfp94, Zfp940, Zfp948, Zfp949, Zfp950, Zfp952, Zfp953, Zfp958, Zfp959, Zfp961, Zfp976, Zfp994, Zfp995, Zfpl1, Zfpm1, Zfr2, Zfyve1, Zfyve16, Zfyve19, Zfyve21, Zfyve26,
Zfyve27, Zfyve28, Zg16, Zgpat, Zgrf1, Zhx2, Zhx3, Zkscan1, Zkscan14, Zkscan17, Zkscan3, Zkscan5, Zkscan6, Zkscan8, Zmat2, Zmat4, Zmat5, Zmiz1, Zmpste24, Zmym2, Zmym4, Zmym6, Zmynd12, Zmynd8, Znfx1,
Zng1, Znhit1, Znhit2, Znhit3, Znrd2, Znrf1, Zranb1, Zranb2, Zranb3, Zrsr2, Zrsr2-ps1, Zscan12, Zscan2, Zscan20, Zscan21, Zscan22, Zscan25, Zscan26, Zswim1, Zswim3, Zswim4, Zswim6, Zswim8, Zup1, Zw10,
Zwilch, Zwint, Zyx, Zzef1
